Organism: Canis lupus familiaris
Source: Gene Ontology annotations
Aspect: biological process
Evidence codes: IBA biological aspect of ancestor; IEA electronic annotation

Genes annotated directly (1):
- NUF2: involved in, IBA; IEA

Further genes annotated to more specific terms (25):
- CENPE (centromere protein E)
- CENPT (centromere protein T)
- LOC102154136 (protein MIS12 homolog)
- CENPC (centromere protein C)
- HJURP (Holliday junction recognition protein)
- A0A8I3PE27
- MIS18A
- CENPK (centromere protein K)
- SUGT1
- CENPP (centromere protein P)
- KNTC1
- CENPH (centromere protein H)
- CENPN (centromere protein N)
- CENPW (centromere protein W)
- DLGAP5 (DLG associated protein 5)
- MIS12
- OIP5 (Opa interacting protein 5)
- NASP (nuclear autoantigenic sperm protein)
- CENPX (centromere protein X)
- POGZ (pogo transposable element derived with ZNF domain)
- CENPO (centromere protein O)
- CENPA (centromere protein A)
- LOC612779 (histone H3.3A-like)
- ITGB3BP (integrin subunit beta 3 binding protein)
- CENPI (centromere protein I)

GO term: kinetochore organization
A process that is carried out at the cellular level which results in the assembly, arrangement of constituent parts, or disassembly of the kinetochore, a multisubunit complex that is located at the centromeric region of DNA and provides an attachment point for the spindle microtubules.
Identifier: GO:0051383
Synonyms: kinetochore organisation
Parent terms: is a chromosome organization
Child terms with annotated genes: kinetochore assembly (25)
